Organism: Mus musculus
Source: Gene Ontology annotations
Aspect: biological process
Evidence codes: ISO sequence orthology

Genes annotated directly (1):
- Hsd11b1 (hydroxysteroid 11-beta dehydrogenase 1): involved in, ISO

Further genes annotated to more specific terms (7):
- Cacna1h (calcium channel, voltage-dependent, T type, alpha 1H subunit)
- Cyp11b1 (cytochrome P450, family 11, subfamily b, polypeptide 1)
- Cyp11b2 (cytochrome P450, family 11, subfamily b, polypeptide 2)
- Cyp21a1 (cytochrome P450, family 21, subfamily a, polypeptide 1)
- Ednrb (endothelin receptor type B)
- Hsd3b6 (hydroxy-delta-5-steroid dehydrogenase, 3 beta- and steroid delta-isomerase 6)
- Scnn1b (sodium channel, nonvoltage-gated 1 beta)

GO term: mineralocorticoid metabolic process
The chemical reactions and pathways involving mineralocorticoids, hormonal C21 corticosteroids synthesized from cholesterol. Mineralocorticoids act primarily on water and electrolyte balance.
Identifier: GO:0008212
Synonyms: mineralocorticoid metabolism
Parent terms: is a steroid metabolic process; is a hormone metabolic process
Child terms with annotated genes: mineralocorticoid biosynthetic process (5); aldosterone metabolic process (5)
